Relations of Homo sapiens CGAS in curated interaction databases, through Pathway Commons

CGAS interacts with ABCE1 (BioGRID) [PMID 30471916]; ANKFY1 (BioGRID) [PMID 30471916]; ANKRD28 (BioGRID) [PMID 30471916]; ANXA1 (BioGRID) [PMID 30471916]; ANXA5 (BioGRID) [PMID 30471916]; ANXA6 (BioGRID) [PMID 30471916]; AP3B1 (BioGRID) [PMID 30471916]; AP3M1 (BioGRID) [PMID 30471916]; APEX1 (BIND) [PMID 15674341]; APOBEC3C (BioGRID) [PMID 30471916]; APOBEC3D (BioGRID) [PMID 30471916]; APOBEC3F (BioGRID) [PMID 30471916]; APOBEC3G (BioGRID) [PMID 30471916]; APPBP2 (BioGRID) [PMID 30471916]; ARL8B (BioGRID) [PMID 30471916]; ASCC1 (BioGRID) [PMID 30471916]; ASCC2 (BioGRID) [PMID 30471916]; ASCC3 (BioGRID) [PMID 30471916]; ASPH (BioGRID) [PMID 30471916]; ATF2 (BIND) [PMID 15546613]; BAZ1B (BioGRID) [PMID 30471916]; BLVRA (IntAct/BioGRID) [PMID 30833792]; BRCA1 (BioGRID) [PMID 27764250]; BROX (BioGRID) [PMID 30471916]; C7orf50 (BioGRID) [PMID 30471916].
CGAS interacts with CAMK2D (BioGRID) [PMID 30471916]; CAPN7 (BioGRID) [PMID 30471916]; CCN1 (BioGRID) [PMID 30471916]; CDK11A (BioGRID) [PMID 30471916]; CENPB (BioGRID) [PMID 30471916]; CHD1 (BioGRID) [PMID 30471916]; CHD2 (BioGRID) [PMID 30471916]; CHMP1A (BioGRID) [PMID 30471916]; CHMP2A (BioGRID) [PMID 30471916]; CHMP2B (BioGRID) [PMID 30471916]; CHMP3 (BioGRID) [PMID 30471916]; CHMP4B (BioGRID) [PMID 30471916]; CHMP4C (BioGRID) [PMID 31586073]; CHMP5 (BioGRID) [PMID 30471916]; CIT (BioGRID) [PMID 31586073]; CLCN7 (BioGRID) [PMID 30471916]; CNP (BioGRID) [PMID 30471916]; COL6A3 (BioGRID) [PMID 30471916]; CTCF (BioGRID) [PMID 30471916]; CTNNB1 (BIND) [PMID 15735679]; CTSK (BioGRID) [PMID 30471916]; CYFIP1 (BioGRID) [PMID 30471916]; DAP3 (BioGRID) [PMID 30471916]; DCPS (BioGRID) [PMID 29478914]; DDX27 (BioGRID) [PMID 30471916].
CGAS interacts with DDX5 (BIND) [PMID 15660129]; DDX60 (BioGRID) [PMID 30471916]; DDX60L (BioGRID) [PMID 30471916]; DHX36 (BioGRID) [PMID 30471916]; DHX57 (BioGRID) [PMID 30471916]; DNAJC13 (BioGRID) [PMID 30471916]; DTX3L (BioGRID) [PMID 30471916]; E2F1 (BIND) [PMID 11799066, 11799067]; E2F4 (BIND) [PMID 11799066, 11799067, 15525513, 15782160]; ECI2 (BioGRID) [PMID 30471916]; EHD2 (BioGRID) [PMID 30471916]; EHD4 (BioGRID) [PMID 30471916]; ELAVL1 (BioGRID) [PMID 19322201]; EP300 (BIND) [PMID 11314031]; F2 (BioGRID) [PMID 30471916]; FAM111A (BioGRID) [PMID 30471916]; FAM120A (BioGRID) [PMID 30471916]; FLOT1 (BioGRID) [PMID 30471916]; FLOT2 (BioGRID) [PMID 30471916]; FMR1 (BioGRID) [PMID 30471916]; FN1 (BioGRID) [PMID 30471916]; FOXO1 (BioGRID) [PMID 36964488]; FSCN1 (BioGRID) [PMID 30471916]; FTSJ3 (BioGRID) [PMID 30471916]; GBF1 (BioGRID) [PMID 31519766].
CGAS interacts with GJA1 (BioGRID) [PMID 30471916]; GNB2 (BioGRID) [PMID 30471916]; GREM1 (BioGRID) [PMID 30471916]; GRWD1 (BioGRID) [PMID 30471916]; H1-0 (BioGRID) [PMID 30471916]; H2BC21 (BioGRID) [PMID 27764250]; H4C1 (BIND) [PMID 15688035]; H4C11 (BIND) [PMID 15688035]; H4C12 (BIND) [PMID 15688035]; H4C13 (BIND) [PMID 15688035]; H4C14 (BIND) [PMID 15688035]; H4C15 (BIND) [PMID 15688035]; H4C16 (BIND) [PMID 15688035]; H4C2 (BIND) [PMID 15688035]; H4C3 (BIND) [PMID 15688035]; H4C4 (BIND) [PMID 15688035]; H4C5 (BIND) [PMID 15688035]; H4C6 (BIND) [PMID 15688035]; H4C8 (BIND) [PMID 15688035]; H4C9 (BIND) [PMID 15688035]; HDAC1 (BIND) [PMID 15674334]; HELZ2 (BioGRID) [PMID 30471916]; HERC5 (BioGRID) [PMID 30471916]; HLA-B (BioGRID) [PMID 30471916]; HSPA4 (IntAct/BioGRID) [PMID 30833792].
CGAS interacts with HSPA4L (IntAct/BioGRID) [PMID 30833792]; HSPB1 (BioGRID) [PMID 30471916]; HSPH1 (IntAct/BioGRID) [PMID 30833792]; IFI16 (BioGRID) [PMID 27764250, 30471916]; IFIT1 (BioGRID) [PMID 30471916]; IFIT2 (BioGRID) [PMID 30471916]; IFIT3 (BioGRID) [PMID 30471916]; IFITM3 (BioGRID) [PMID 30471916]; IGHMBP2 (BioGRID) [PMID 30471916]; IKBIP (BioGRID) [PMID 30471916]; ILK (BioGRID) [PMID 30471916]; IMMT (BioGRID) [PMID 30471916]; IST1 (BioGRID) [PMID 30471916]; JUN (BIND) [PMID 15546613]; KDM5A (BIND) [PMID 15949438]; KIF14 (BioGRID) [PMID 31586073]; KIF20A (BioGRID) [PMID 31586073]; KIF2A (BioGRID) [PMID 30471916]; KRR1 (BioGRID) [PMID 30471916]; KTN1 (BioGRID) [PMID 30471916]; LACTB (BioGRID) [PMID 30471916]; LAMTOR1 (BioGRID) [PMID 30471916]; LARP4 (BioGRID) [PMID 30471916]; LARP7 (BioGRID) [PMID 30471916]; LDHD (IntAct/BioGRID) [PMID 26496610].
CGAS interacts with LGALS1 (BioGRID) [PMID 30471916]; LGALS9 (BioGRID) [PMID 30471916]; LLPH (BioGRID) [PMID 30471916]; LSG1 (BioGRID) [PMID 30471916]; LTV1 (BioGRID) [PMID 30471916]; LUZP1 (BioGRID) [PMID 30471916]; LYAR (BioGRID) [PMID 30471916]; MACROH2A1 (BioGRID) [PMID 30471916]; MACROH2A2 (BioGRID) [PMID 30471916]; MAGOH (BioGRID) [PMID 30471916]; MAP1A (BioGRID) [PMID 30471916]; MAP7D1 (BioGRID) [PMID 30471916]; MAPRE1 (BioGRID) [PMID 30471916]; MARCHF8 (BioGRID) [PMID 35503863]; MBD1 (BioGRID) [PMID 30471916]; MED1 (BIND) [PMID 15989967]; MED21 (BIND) [PMID 15989967]; MITF (BIND) [PMID 15716956]; MMP1 (BioGRID) [PMID 30471916]; MPHOSPH8 (IntAct/BioGRID) [PMID 26496610]; MRPL24 (BioGRID) [PMID 30471916]; MRPL38 (BioGRID) [PMID 30471916]; MRPL41 (BioGRID) [PMID 30471916]; MRPL47 (BioGRID) [PMID 30471916]; MRPS15 (BioGRID) [PMID 30471916].
CGAS interacts with MRPS17 (BioGRID) [PMID 30471916]; MRPS18B (BioGRID) [PMID 30471916]; MRPS2 (BioGRID) [PMID 30471916]; MRPS22 (BioGRID) [PMID 30471916]; MRPS23 (BioGRID) [PMID 30471916]; MRPS25 (BioGRID) [PMID 30471916]; MRPS26 (BioGRID) [PMID 30471916]; MRPS27 (BioGRID) [PMID 30471916]; MRPS28 (BioGRID) [PMID 30471916]; MRPS31 (BioGRID) [PMID 30471916]; MRPS34 (BioGRID) [PMID 30471916]; MRPS35 (BioGRID) [PMID 30471916]; MRPS5 (BioGRID) [PMID 30471916]; MRPS7 (BioGRID) [PMID 30471916]; MRPS9 (BioGRID) [PMID 30471916]; MRTO4 (BioGRID) [PMID 30471916]; MVP (BioGRID) [PMID 30471916]; MX1 (BioGRID) [PMID 30471916]; MX2 (BioGRID) [PMID 30471916]; MYC (BIND/BioGRID) [PMID 15856024, 29467282]; MYCBP2 (BioGRID) [PMID 30471916]; MYO1C (BioGRID) [PMID 30471916]; MYO5A (BioGRID) [PMID 30471916]; MYOF (BioGRID) [PMID 30471916]; NEDD4 (BioGRID) [PMID 30471916].
CGAS interacts with NES (BioGRID) [PMID 30471916]; NKRF (BioGRID) [PMID 30471916]; NKX2-1 (BioGRID) [PMID 28192407]; NMNAT1 (BioGRID) [PMID 30471916]; NOB1 (BioGRID) [PMID 30471916]; NOP16 (BioGRID) [PMID 30471916]; NR2C2 (BioGRID) [PMID 30463901]; NSA2 (BioGRID) [PMID 30471916]; NUPR1 (BioGRID) [PMID 32780723]; OAS2 (BioGRID) [PMID 30471916]; OASL (BioGRID) [PMID 30471916]; PARP12 (BioGRID) [PMID 30471916]; PARP2 (BioGRID) [PMID 30471916]; PARP9 (BioGRID) [PMID 30471916]; PAX3 (BIND) [PMID 15688035]; PDCD6IP (BioGRID) [PMID 30471916]; PDGFRA (BioGRID) [PMID 30471916]; PELP1 (BioGRID) [PMID 30471916]; PES1 (BioGRID) [PMID 30471916]; PHF8 (IntAct/BioGRID) [PMID 26496610]; PIP4P1 (BioGRID) [PMID 30471916]; PIP4P2 (BioGRID) [PMID 30471916]; PLEKHB2 (BioGRID) [PMID 30471916]; PNO1 (BioGRID) [PMID 30471916]; POGLUT1 (BioGRID) [PMID 30471916].
CGAS interacts with POLR2A (BIND) [PMID 15899964]; POLRMT (BIND) [PMID 16079853]; POP1 (BioGRID) [PMID 30471916]; PPP6C (BioGRID) [PMID 30471916]; PRC1 (BioGRID) [PMID 31586073]; PRKN (BioGRID) [PMID 35509820]; PRKRA (BioGRID) [PMID 30471916]; PRNP (BioGRID) [PMID 36543142]; PTCD3 (BioGRID) [PMID 30471916]; PURA (BioGRID) [PMID 30471916]; PURB (BioGRID) [PMID 30471916]; PWP1 (BioGRID) [PMID 30471916]; RAB32 (BioGRID) [PMID 30471916]; RAB3B (BioGRID) [PMID 30471916]; RAB5C (BioGRID) [PMID 30471916]; RAB7A (BioGRID) [PMID 30471916]; RAC3 (BioGRID) [PMID 31871319]; RAD23B (BioGRID) [PMID 30471916]; RAI14 (BioGRID) [PMID 30471916]; RALY (BioGRID) [PMID 30471916]; RB1 (BIND) [PMID 15716956, 15949438]; RBL2 (BIND) [PMID 15525513, 15949438]; RBM28 (BioGRID) [PMID 30471916]; RBM34 (BioGRID) [PMID 30471916]; RBX1 (BioGRID) [PMID 30349055].
CGAS interacts with RHOBTB1 (BIND) [PMID 15949438]; RNF185 (BioGRID) [PMID 28273161]; RNH1 (BioGRID) [PMID 30471916]; RPL22L1 (BioGRID) [PMID 30471916]; RPL7L1 (BioGRID) [PMID 30471916]; RRBP1 (BioGRID) [PMID 30471916]; RRS1 (BioGRID) [PMID 30471916]; SDAD1 (BioGRID) [PMID 30471916]; SDC4 (BioGRID) [PMID 30471916]; SDCBP (BioGRID) [PMID 30471916]; SEC61A1 (BioGRID) [PMID 30471916]; SERPINB5 (BioGRID) [PMID 33961781]; SH3GL1 (BioGRID) [PMID 30471916]; SKIC2 (BioGRID) [PMID 30471916]; SKIC3 (BioGRID) [PMID 30471916]; SKIC8 (BioGRID) [PMID 30471916]; SLC12A4 (BioGRID) [PMID 30471916]; SLC25A1 (BioGRID) [PMID 30471916]; SMARCA1 (BioGRID) [PMID 30471916]; SMARCA4 (BIND) [PMID 15780937]; SMARCA5 (BioGRID) [PMID 30471916]; SP1 (BIND) [PMID 11314031, 15674334]; SP3 (BIND) [PMID 11314031]; SPATS2L (BioGRID) [PMID 30471916]; SQSTM1 (BioGRID) [PMID 30471916].
CGAS interacts with SRP68 (BioGRID) [PMID 30471916]; SRP72 (BioGRID) [PMID 30471916]; STAU2 (BioGRID) [PMID 30471916]; STING1 (BioGRID) [PMID 27764250]; STOM (BioGRID) [PMID 30471916]; SULF1 (BioGRID) [PMID 30471916]; SURF6 (BioGRID) [PMID 30471916]; TAF1 (BIND) [PMID 15899964]; TAF4B (BIND) [PMID 15601843]; TAX1BP1 (BioGRID) [PMID 30471916]; TFAM (IntAct) [PMID 28902841]; TFPI2 (BioGRID) [PMID 30471916]; TGM2 (BioGRID) [PMID 30471916]; THBS1 (BioGRID) [PMID 30471916]; TOR4A (BioGRID) [PMID 30471916]; TP53 (BIND) [PMID 15660129, 15674334, 15856012, 15989967, 16009130]; TP63 (BIND) [PMID 15856012]; TP73 (BIND) [PMID 15856012, 15893728]; TRIM14 (BioGRID) [PMID 30471916]; TRIM25 (BioGRID) [PMID 30471916]; TRIM26 (BioGRID) [PMID 30471916]; TRIM41 (BioGRID) [PMID 29760876]; TRIM56 (BioGRID) [PMID 29426904]; TRIOBP (BioGRID) [PMID 30471916]; TRIP4 (BioGRID) [PMID 30471916].
CGAS interacts with TSG101 (BioGRID) [PMID 30471916]; TSR1 (BioGRID) [PMID 30471916]; TUBG1 (BioGRID) [PMID 30471916]; TUBGCP2 (BioGRID) [PMID 30471916]; TXLNA (BioGRID) [PMID 30471916]; UBTF (BioGRID) [PMID 30471916]; UEVLD (BioGRID) [PMID 30471916]; UFL1 (BioGRID) [PMID 30471916]; UPF1 (BioGRID) [PMID 30471916]; USP10 (BioGRID) [PMID 30471916]; USP25 (BioGRID) [PMID 32457395]; USP27X (BioGRID) [PMID 31534008]; USP29 (BioGRID) [PMID 32457395]; USP7 (BioGRID) [PMID 30471916, 35163710]; VAMP7 (BioGRID) [PMID 30471916]; VIRMA (BioGRID) [PMID 29507755]; VPS28 (BioGRID) [PMID 30471916]; VPS4A (BioGRID) [PMID 30471916]; VPS4B (BioGRID) [PMID 30471916]; VTA1 (BioGRID) [PMID 30471916]; WDFY1 (BioGRID) [PMID 30471916]; WDR18 (BioGRID) [PMID 30471916]; YTHDC2 (BioGRID) [PMID 30471916]; ZBTB11 (BioGRID) [PMID 30471916]; ZBTB17 (BIND) [PMID 15856024, 16142238].
CGAS interacts with ZC3HAV1 (BioGRID) [PMID 30471916]; ZCCHC17 (BioGRID) [PMID 30471916]; ZCCHC3 (BioGRID) [PMID 30471916]; ZNF512 (BioGRID) [PMID 30471916]; ZNF593 (IntAct/BioGRID) [PMID 28514442]; ZNF622 (BioGRID) [PMID 30471916]; ZNF93 (BioGRID) [PMID 30471916].